# lipid droplet

Organism: Macaca mulatta
Source: Gene Ontology annotations
Aspect: cellular component
Evidence codes: IBA biological aspect of ancestor; IEA electronic annotation; ISS sequence or structural similarity

An intracellular non-membrane-bounded organelle comprising a matrix of coalesced lipids surrounded by a phospholipid monolayer. May include associated proteins.

Genes annotated directly (12):
- AQP7 (aquaporin 7): colocalizes with, IEA
- CIDEA (cell death inducing DFFA like effector a): is active in, IBA | located in, IEA | colocalizes with, IEA
- CIDEB (cell death inducing DFFA like effector b): is active in, IBA; IEA | located in, IEA
- CIDEC (cell death inducing DFFA like effector c): is active in, IBA; IEA | located in, IEA
- DGAT2 (diacylglycerol O-acyltransferase 2): located in, IEA | colocalizes with, IEA
- FABP4 (fatty acid binding protein 4): is active in, IEA
- MGLL (monoglyceride lipase): is active in, IEA
- PLIN5 (perilipin 5): is active in, IBA | located in, IEA | part of, IEA
- PRKACA (protein kinase cAMP-activated catalytic subunit alpha): is active in, IEA
- RAB40A (RAB40A, member RAS oncogene family): colocalizes with, IEA
- RAB40C (RAB40C, member RAS oncogene family): colocalizes with, IEA
- TRAF6 (TNF receptor associated factor 6): located in, IEA; ISS

Genes annotated directly: located in, IEA (50):
AIFM2, ALOX15, ANXA2, APOB, AUP1, BCAP31, BSCL2, C19H19orf12, CKAP4, CYB5R3, EHD1, F7FNY0, FAF2, GAPDH, GBF1, GIMAP2, GIMAP7, HSD3B7, IRAK1, IRGC, LDAF1, LIPE, LMLN, LOC718510, LPCAT1,
LPCAT2, NSDHL, PISD, PLIN4, PNPLA7, RAB18, RAB3GAP1, RAB7A, RAP1B, RNF213, RSAD2, SET, SMPD1, SPART, STARD13, TAOK3, TMEM135, TMT1A, UBE2G2, VCP, VPS13A, VPS13C, VPS13D, ZBED1, ZW10

Genes annotated directly: located in, IEA | is active in, IBA (9):
- ABHD5 (abhydrolase domain containing 5, lysophosphatidic acid acyltransferase)
- ACSL4 (acyl-CoA synthetase long chain family member 4)
- LDAH (lipid droplet associated hydrolase)
- LOC699486 (liver carboxylesterase 1)
- LOC712661 (perilipin-2)
- LSS (lanosterol synthase)
- PLIN1 (perilipin 1)
- PLIN3 (perilipin 3)
- SCCPDH (saccharopine dehydrogenase (putative))

Genes annotated directly: is active in, IBA | located in, IEA (7):
ACSL3 HSD17B11 HSD17B13 PNPLA2 PNPLA3 RDH10 ZFYVE1

Genes annotated directly: is active in, IBA (6):
PNPLA1, SDR16C5, DHRS3, PNPLA5, ABHD4, ADIG

Identifier: GO:0005811
Synonyms: adiposome; lipid body; lipid particle
Parent terms: is a intracellular membraneless organelle
